GO term: intracellular sodium ion homeostasis
Species: Drosophila melanogaster
Database: Gene Ontology annotations
Description: A homeostatic process involved in the maintenance of a steady state level of sodium ions within a cell.
Identifier: GO:0006883
Synonyms: cellular sodium ion homeostasis
Parent terms: is a intracellular monoatomic cation homeostasis; is a sodium ion homeostasis
Aspect: biological process
Evidence codes: IBA biological aspect of ancestor

Genes annotated directly: involved in, IBA (8):
- Atpalpha (Na pump alpha subunit)
- CG11703 (uncharacterized protein)
- CG33310 (uncharacterized protein)
- CG5250 (uncharacterized protein)
- JYalpha (JYalpha)
- nrv1 (nervana 1)
- nrv2 (nervana 2)
- nrv3 (nervana 3)
